# Fatty Liver, Alcoholic

Organism: Homo sapiens
Source: miEAA, HMDD precursor

microRNAs (5):
- hsa-mir-122
- hsa-mir-16-1
- hsa-mir-16-2
- hsa-mir-203a
- hsa-mir-34a
